Gene list: Stem cell:Salivary Gland
Species: Homo sapiens
Database: Enrichr library CellMarker Augmented 2021
Set type: marker genes of a cell type
Resource: http://biocc.hrbmu.edu.cn/CellMarker/

Genes (99):
ACTR2 ACTR3 AHR ANKRD49 ANXA1 ANXA2 ARF6 ATF1 ATL3 B2M B3GNT2 BCL10 BIRC2 BIRC3 BMI1 BNIP2 C1GALT1 CASP8 CBFB CD44 CD58 CMTM6 DDX60 DNAJB14 ELF1
ELK3 ERO1A ETS1 FAM111A FAM91A1 FAS FOXN2 FXYD5 GBP3 GLIPR1 GOLT1B IFI16 IQGAP1 KCNN4 MALT1 MAP3K2 MBNL1 MCL1 MDFIC MICB MIER1 MIS18BP1 MLKL MOB1A NBN
NEDD1 NEMP2 NFKB1 NFKBIZ NMI NR3C1 PARP14 PARP4 PHF11 PI4K2B PIK3CA PLEKHF2 PLP2 PMAIP1 POU5F1 PRDM1 PRKAA1 PSMB8 PTBP3 PYROXD1 RAB27A RAC2 RAP1B RASA2 RBM43
RECQL REST RUNX1 RUNX2 S100A6 SAMD9 SAMD9L SLC25A32 SP100 SP140L STK17A STK17B TBK1 TMEM123 TMEM243 TMEM267 TMX1 TNFAIP3 TNFAIP8 TNFRSF10A TRAM1 UHMK1 ZBTB1 ZC3HAV1
